Regulator (lncRNA or gene): TMEM18-DT (TMEM18 divergent transcript)
Species: Homo sapiens
Database: LncTarD

Positively regulated targets (1):
- TMEM18 (transmembrane protein 18): Obesity, cell differentiation(+); PMID 30753134
